# Hapln4

Organism: Mus musculus
Source: miEAA, miRTarBase mature

microRNAs (7):
mmu-miR-292a-5p mmu-miR-290a-5p mmu-miR-504-5p mmu-miR-10b-5p mmu-miR-466l-3p mmu-miR-10a-5p mmu-miR-339-5p
